GO term: B-1 B cell lineage commitment
Species: Rattus norvegicus
Database: Gene Ontology annotations
Description: The process in which an immature B cell becomes committed to become a B-1 B cell.
Identifier: GO:0002336
Synonyms: B-1 B lymphocyte lineage commitment; B-1 B-cell lineage commitment; B-1 B-lymphocyte lineage commitment
Parent terms: is a B cell lineage commitment; part of B-1 B cell differentiation
Aspect: biological process
Evidence codes: ISO sequence orthology

Genes annotated directly (1):
- Slamf8 (SLAM family member 8): involved in, ISO
